# ubiquitin

Organism: Homo sapiens
Source: Harmonizome dataset Phosphosite Textmining Biological Term Annotations
Set type: biological term
Association: protein-biological term associations by occurrence of biological term in abstracts of publications describing phosphosite on protein
Measurement: association by text-mining

Acting as an indicator or marker to facilitate recognition by other molecules in the cell. Recognition of the tag, which can be covalently attached to the target molecule, may result in modification, sequestration, transport or degradation of the molecule in question. (Gene Ontology, GO_0031386)

Genes (455):
ORC1, USP10, CIITA, EPOR, CBLC, ZBTB16, PSMB6, KLF5, CLCN2, PTTG1, CTNNB1, SREBF2, CCND3, SREBF1, RARA, EIF4EBP1, NGFR, SLC12A3, MYOD1, PGR, OCLN, ARHGEF15, LPCAT1, JUN, MAPK14,
NEK11, ELF4, TBL1X, SMAD2, CRTC2, RACK1, DTL, SCNN1G, UHRF1, POU5F1, RXRA, HDAC4, FANCE, MFN2, SIRT1, SGK1, AKTIP, DAXX, BLK, SCN8A, LYN, PPARG, NEDD4L, H2AX, MYC,
CDK1, USP7, RHOT1, MXD1, BCL2, BLNK, MCL1, FGD1, MITF, FOXC1, ATXN10, NEUROG1, DLGAP5, RRM2, WEE1, FBXO4, ZC3HC1, RB1, AQP2, OTUD5, CDC20, FBXL2, PPP1R3C, RGS13, XPA,
CCDC6, H2AC4, TRIM21, NFE2L2, PJA2, GJA8, CTBP1, NFATC2, PPP2R5C, NPM1, UBE2J1, ITPR1, POLR2A, CRKL, BARD1, DCLRE1C, DUSP16, CAMK2A, OPRK1, ESR2, RBPJ, SRC, KLF4, NFKBIB, LAT,
ELAVL1, NFE2L1, CREBBP, TARDBP, MAFB, PHLPP1, BORA, CDKN2A, STK4, PXN, FANCG, KLF10, CRYAB, RLIM, TBL1XR1, CLSPN, FRS2, RHOA, RPS6, TP53, MVB12B, BMAL1, VCP, ULK1, RUNX1,
MAGEA11, ATF2, CASP8, STAT4, KIT, MAPK8, MAPT, BCL2L11, FOS, STAT1, FBXO43, RIGI, NFKBIA, CSNK2B, SIAH1, TAB1, CARD9, NCOA3, GTF2IRD1, RICTOR, FBXW5, VAV1, USP8, NCOR2, CHUK,
WWTR1, SGK3, SUFU, SLC40A1, MID1, TRIOBP, TAL1, CREM, ATXN1, RRM2B, ARRB1, OPRD1, USP4, PSEN1, CDKN2D, SLC1A2, CHEK2, NFKBIE, APOBEC3G, PRLR, RPS6KA1, CYP3A4, CDT1, LCK, ITCH,
SH2B2, PDLIM2, PPM1B, CXCR4, SOX2, BCAR1, PDGFRB, TAX1BP1, IGF1R, CFL1, ORC2, RET, KRT8, PTK2B, AR, BCL6, DUSP1, MDM2, PTK2, MYL12B, BTK, RNF7, CDC25C, VIPAS39, PSMC5,
HSPA1A, IRF7, TSC2, FBXW7, KATNA1, UIMC1, TOPORS, SPRY2, IL33R, TERF2, RPA2, PINK1, GTF2I, SCNN1A, SIAH2, RUNX3, EIF4E, ZAP70, HSP90AB1, TGFBR2, NFKB1, FBXO5, CDK5, ESR1, MMP14,
SNAI1, CDC34, BCL10, RBCK1, FLT1, HSP90AA1, CCNE2, PITPNC1, EXO1, KRT18, PRKD1, UBXN1, SIPA1L1, FZR1, RHOT2, RIPK2, CREB1, ANAPC1, STAT3, IKBKG, ZFYVE28, NDEL1, PCGF1, NF2, FLT3,
SMAD3, EIF2S1, EIF2B5, SDCBP, RAF1, ZC3H12A, TACC3, FUS, TTK, FBXO31, CAMK2B, NKX3-2, FOXO3, SHC1, USP28, CTTN, TP53BP1, PDCD4, CDH13, CCNE1, XIAP, CSF1R, CRK, PRKN, SNCA,
TLN1, FOXO1, CEBPB, MAP3K7, MOS, MAP3K14, E2F1, NRIP1, EIF4G1, EP300, ATP1A1, AKT1, FBXW8, SH3RF1, ANTXR2, PDCD6IP, CCDC50, TBX21, IFNAR1, HTT, MSX2, MAFA, TELO2, LCP2, PEA15,
AURKA, TRAF2, SKP2, CDKN1B, KDR, H3C1, NR0B2, SLC10A2, RNF20, PAG1, KMT5A, MET, JAK2, SP1, RCHY1, KARS1, MACROH2A1, IRF5, TERF1, CDK10, DEPTOR, SMC3, IKBKB, POLL, OPTN,
MAK, RBL2, UBE2A, CTNND2, UBE2R2, MEF2D, STAT5A, ODF1, RPS6KB1, EEF2, PDX1, DYRK2, YAP1, CBL, GCM1, CDCA8, BMI1, PELI1, MAPK3, HGS, FEN1, JUNB, CHEK1, NOTCH1, NKX3-1,
RAG2, DPYSL2, NEDD4, CDC25B, GSK3B, SMC1A, FANCD2, HSF1, TOP2A, ATF4, PIN1, RNF2, MAPRE3, TTI1, CDK2, CBX4, IRS1, SCNN1B, RNF40, COP1, USP37, SPRED2, CBLB, BRCA1, GSK3A,
MDM4, CUL5, SQSTM1, MYB, NR4A1, SH3GL2, TLR8, EEF2K, MYCN, RASSF1, CCND2, TWIST1, COPS6, ERBB2, PCNA, LIMA1, HNF4A, MCM2, HDAC7, PLCG1, SNCAIP, SIK2, SUMO1, HERC2, CDX2,
CDKN1A, CDC25A, PRKG1, DAPK1, NOS3, IP6K2, RAD18, PPP2CA, OTUB1, CDKN1C, EZH2, UBA1, PTPN5, MAPK7, CDH1, SYK, NDFIP2, IRF3, MAPK1, RELA, HSPB1, FAF1, MCM3, CEBPA, ATM,
CYLD, PTEN, WWOX, PIK3R2, SLC1A6, SMAD1, CAT, SMURF1, TTC3, MTOR, PIAS1, RUNX2, NFKB2, ANTXR1, CFLAR, AMBRA1, GRM5, ARAF, H2BC15, ATG13, EGFR, DUSP5, DOK1, GRIN2B, APEX1,
FOSL1, NR5A1, ABL2, PML, CCND1
